Organism: Homo sapiens
Source: Harmonizome dataset GO Biological Process Annotations 2023
Set type: biological process
Association: gene-biological process associations from curated gene annotations
Measurement: association by literature curation

Genes (159):
ABCF1, AGO2, ASMT, CARNS1, COPS5, DARS1, DHPS, DMD, EEF1A1, EEF1A1P5, EEF1A2, EIF4EBP2, EIF4G1, FARSB, FAU, FURIN, GGT1, GGT2P, GGT3P, GGT5, GGT6, GGT7, GGTA1, GGTLC1, GGTLC2,
GGTLC3, GSPT1, GSPT2, HARS1, HARS2, HBS1L, IGF2BP3, MRPL10, MRPL11, MRPL12, MRPL13, MRPL14, MRPL18, MRPL23, MRPL24, MRPL27, MRPL28, MRPL3, MRPL34, MRPL35, MRPL36, MRPL37, MRPL41, MRPL42, MRPL43,
MRPL51, MRPL52, MRPL55, MRPL9, MRPS11, MRPS12, MRPS14, MRPS15, MRPS16, MRPS17, MRPS18A, MRPS18B, MRPS18C, MRPS21, MRPS33, MRPS5, MRPS6, MRPS7, MRRF, PABPC4, PCSK1, PCSK5, RPL10, RPL10A, RPL11,
RPL12, RPL13, RPL13A, RPL14, RPL15, RPL17, RPL18, RPL18A, RPL19, RPL21, RPL22, RPL23A, RPL24, RPL26, RPL27, RPL27A, RPL28, RPL29, RPL3, RPL30, RPL31, RPL32, RPL34, RPL35, RPL35A,
RPL36, RPL36AL, RPL37, RPL37A, RPL38, RPL39, RPL3L, RPL4, RPL41, RPL5, RPL6, RPL7, RPL7A, RPL8, RPL9, RPLP0, RPLP1, RPLP2, RPS10, RPS11, RPS13, RPS14, RPS15, RPS15A, RPS16,
RPS17, RPS18, RPS19, RPS2, RPS20, RPS21, RPS23, RPS24, RPS25, RPS26, RPS27, RPS27A, RPS28, RPS29, RPS3, RPS3A, RPS4X, RPS4Y1, RPS4Y2, RPS5, RPS6, RPS6KB2, RPS7, RPS8, RPS9,
RPSA, RRBP1, SARS1, SRBD1, TNIP1, WARS1, YARS2, ZAR1, ZAR1L

Gene set: peptide biosynthetic process
The chemical reactions and pathways resulting in the formation of peptides, compounds of 2 or more (but usually less than 100) amino acids where the alpha carboxyl group of one is bound to the alpha amino group of another. This may include the translation of a precursor protein and its subsequent processing into a functional peptide. (Gene Ontology, GO_0043043)
Link: http://amigo.geneontology.org/amigo/term/GO_0043043
